Organism: Nakaseomyces glabratus CBS 138
Source: Gene Ontology annotations
Aspect: biological process
Evidence codes: IMP mutant phenotype

Genes annotated directly (1):
- JJJ1 (Jjj1p): acts upstream of or within, IMP PMID:29507891

Further genes annotated to more specific terms (1):
STB5

GO term: negative regulation of response to drug
Any process that stops, prevents or reduces the frequency, rate or extent of response to drug.
Identifier: GO:2001024
Parent terms: is a negative regulation of response to stimulus; is a regulation of response to drug
Regulates: negatively regulates response to xenobiotic stimulus
Child terms with annotated genes: negative regulation of cellular response to drug (1)
